Organism: Caenorhabditis elegans
Source: WormEnrichr library Coexpression Predicted GO Cellular Component 2018
Set type: genes predicted for the term from their co-expression with genes already linked to it

Genes (104):
- T01C3.2 (Transcription and mRNA export factor ENY2)
- snr-4 (putative small nuclear ribonucleoprotein Sm D2)
- cdt-1 (CDT1 Geminin-binding domain-containing protein)
- pig-1 (Maternal embryonic leucine zipper kinase)
- mog-3 (Pre-mRNA-splicing factor CWC25 homolog)
- snfc-5 (SWI/SNF Subunit INI1 DNA binding domain-containing protein)
- tbb-2 (Tubulin beta-2 chain)
- mis-12 (uncharacterized protein)
- copz-1 (putative coatomer subunit zeta)
- hrpa-1 (Heterogeneous nuclear ribonucleoprotein A1)
- ran-1 (GTP-binding nuclear protein ran-1)
- rpb-8 (putative DNA-directed RNA polymerases I, II, and III subunit RPABC3)
- zen-4 (Kinesin-like protein)
- eelo-1 (Early ELOngation arrest)
- kbp-4 (KNL (kinetochore null) Binding Protein)
- glb-26 (Globin-like protein 26)
- tipn-1 (Protein TIPIN homolog)
- elof-1 (Transcription elongation factor 1 homolog)
- mrg-1 (Mortality factor related protein 1)
- taf-10 (Transcription initiation factor TFIID subunit 10)
- lin-65 (ML domain-containing protein;RING-type domain-containing protein;uncharacterized protein)
- bud-31 (Protein BUD31 homolog)
- pola-1 (DNA polymerase)
- sas-6 (Spindle assembly abnormal protein 6)
- rnp-2 (RRM domain-containing protein)
- rbx-1 (RING-box protein 1)
- chaf-1 (Chromatin assembly factor 1 subunit A dimerization domain-containing protein)
- rsp-6 (putative splicing factor, arginine/serine-rich 6)
- cyb-1 (G2/mitotic-specific cyclin-B1)
- lsm-3 (U6 snRNA-associated Sm-like protein LSm3)
- snr-2 (putative small nuclear ribonucleoprotein-associated protein B)
- hpl-2 (Chromobox protein homolog hpl-2)
- arv-1 (Protein ARV)
- rpb-6 (putative DNA-directed RNA polymerases I, II, and III subunit RPABC2)
- Y48A6B.3 (Putative H/ACA ribonucleoprotein complex subunit 2-like protein)
- hsb-1 (Heat shock factor-binding protein 1)
- lin-54 (CRC domain-containing protein;Protein lin-54)
- W09G3.8 (Immediate early response 3-interacting protein 1)
- rpb-10 (DNA-directed RNA polymerases I, II, and III subunit RPABC5)
- dib-1 (Thioredoxin-like protein)
- dpy-30 (Dosage compensation protein dpy-30)
- rpb-7 (DNA-directed RNA polymerase II subunit RPB7)
- brc-1 (Breast cancer type 1 susceptibility protein homolog;RING-type E3 ubiquitin transferase BRCA1)
- snr-6 (putative small nuclear ribonucleoprotein E)
- rpb-12 (DNA-directed RNA polymerases I, II, and III subunit RPABC4)
- rnp-3 (RRM domain-containing protein)
- mdt-18 (Mediator of RNA polymerase II transcription subunit 18)
- dnj-23 (J domain-containing protein)
- lsm-4 (putative U6 snRNA-associated Sm-like protein LSm4)
- orc-2 (Origin recognition complex subunit 2)
- snu-13 (Small nuclear ribonucleoprotein associated homolog 13)
- pmlr-1 (FHA domain-containing protein)
- lsm-1 (U6 snRNA-associated Sm-like protein LSm1)
- dlc-1 (Dynein light chain 1, cytoplasmic)
- spcs-2 (Signal peptidase complex subunit 2)
- snr-5 (putative small nuclear ribonucleoprotein F)
- set-1 (Histone-lysine N-methyltransferase set-1;SET domain-containing protein)
- kin-10 (Casein kinase II subunit beta)
- dpff-1 (Zinc finger protein dpff-1)
- rbm-22 (Pre-mRNA-splicing factor RBM22)
- apc-11 (Anaphase-promoting complex subunit 11)
- rsp-2 (putative splicing factor, arginine/serine-rich 2)
- snr-3 (Sm domain-containing protein;putative small nuclear ribonucleoprotein Sm D1)
- cdl-1 (Histone RNA hairpin-binding protein)
- sftb-2 (PSP proline-rich domain-containing protein)
- rsp-4 (putative splicing factor, arginine/serine-rich 4)
- dscc-1 (Sister chromatid cohesion protein DCC1)
- sftb-6 (Splicing factor 3B subunit 6-like protein)
- snr-1 (Small nuclear ribonucleoprotein Sm D3)
- lin-37 (uncharacterized protein)
- rpb-5 (DNA-directed RNA polymerases I, II, and III subunit RPABC1)
- ung-1 (Uracil-DNA glycosylase)
- mdf-2 (HORMA domain-containing protein;Mitotic spindle assembly checkpoint protein MAD2A)
- elb-1 (Ubiquitin-like domain-containing protein)
- snrp-3 (U1 small nuclear ribonucleoprotein C)
- cks-1 (Cyclin-dependent kinases regulatory subunit)
- ash-2 (B30.2/SPRY domain-containing protein;Set1/Ash2 histone methyltransferase complex subunit ash-2)
- cyn-11 (Peptidyl-prolyl cis-trans isomerase 11)
- grp-1 (GTP exchange factor for ARFs 1)
- csc-1 (Chromosome segregation and cytokinesis defective protein 1)
- cox-5A (Cytochrome c oxidase subunit 5A, mitochondrial)
- crn-1 (Flap endonuclease 1)
- smo-1 (Small ubiquitin-related modifier)
- hel-1 (Spliceosome RNA helicase DDX39B homolog)
- bir-1 (Chromosomal passenger complex protein bir-1)
- T07F10.3 (RRM domain-containing protein)
- rfc-3 (Replication factor C subunit 3)
- cyk-4 (Rac GTPase-activating protein 1)
- cpf-2 (RRM domain-containing protein)
- T19H12.2 (Acidic leucine-rich nuclear phosphoprotein 32-related protein 2)
- rtfo-1 (RNA polymerase-associated protein RTF1 homolog)
- bub-3 (Mitotic checkpoint protein bub-3)
- kbp-2 (Mediator of RNA polymerase II transcription subunit 21)
- lido-9 (Alcohol dehydrogenase transcription factor myb/sant-like protein)
- top-1 (DNA topoisomerase 1)
- his-72 (Histone H3.3 type 2)
- ZK856.11 (putative RNA-binding protein EIF1AD)
- ska-1 (SKA complex subunit 1)
- asd-1 (RRM domain-containing protein)
- blos-4 (Biogenesis of lysosome-related organelles complex 1 subunit 4)
- csn-5 (COP9 signalosome complex subunit 5)
- knl-3 (Kinetochore NuLl)
- ned-8 (Ubiquitin-like protein NEDD8)
- htz-1 (Histone H2A.V)

Set: U5 snRNP (GO:0005682)
